Organism: Homo sapiens
Source: Harmonizome dataset DisGeNET Gene-Phenotype Associations
Set type: phenotype
Association: gene-phenotype associations curated from genetic association studies
Measurement: genetic association by data aggregation from genome-wide association and other genetic association studies

Genes (257):
A2M, ABCC9, ACADM, ACE, ACOT2, ACTA2, ADAR, ADM, ADRA1B, ADRA2A, ADRA2C, AGT, AGTR1, AGTRAP, AHR, AKAP5, AKT1, AKT3, ALPK3, ANKRD1, ANXA2, ANXA5, AOC1, APLN, ATG16L1,
ATG5, ATP1A2, ATP2A2, ATP5F1D, ATXN7, AVPR1A, B3GAT3, BAD, BAMBI, BAZ1B, BECN1, BMP2, C1QBP, CABIN1, CAMK2D, CAV1, CAV3, CCND2, CD38, CD44, CDKN1C, CHST3, CLIC2, CLIP2, COQ2,
CORIN, COX5B, CPT1A, CPT1B, CPT2, CRP, CTF1, CYP11A1, CYP11B1, CYP11B2, CYP1A1, CYP1B1, CYP2E1, DMD, DYSF, EDN1, ELN, EP300, ERRFI1, ESRRG, FBN1, FGF1, FGF2, FHL2, FIG4,
FNDC5, FOXE3, FUCA1, GAA, GAB1, GAS6, GATA4, GBA1, GLRX3, GNPTAB, GRK2, GRK3, GSK3B, GSN, GTF2I, GTF2IRD1, HAMP, HAND1, HAND2, HAS1, HAS2, HBB, HDAC2, HDAC4, HDAC8,
HEXB, HFE, HIF1A, HMOX1, HRC, HSF1, HTR2B, IDH2, IFIH1, IGF1, IGF2, IL18, IL1B, IL6, ITGA3, ITPR2, JUP, KCNJ8, KCNQ1, LAMP2, LATS2, LBR, LIF, LIMK1, LOX,
LOXL1, LYN, MAP1LC3A, MAPK1, MAPK3, MAT2A, MET, MFAP5, MFN2, MMP2, MMP9, MT2A, MTOR, MYBPC3, MYC, MYH11, MYH6, MYH7, MYLK, MYOCD, MYOZ2, NAGA, NAGLU, NDUFS3, NEK9,
NEU1, NFATC4, NHLRC2, NKX2-5, NME1, NOS1, NOS3, NPPA, NPPB, NPR1, OGT, OPA1, PAM16, PARP1, PARP2, PDGFRB, PDSS2, PEX7, PHYH, PIK3CG, PLAGL1, PLAU, PLD1, PLD2, PLPP3,
POMC, POSTN, PPARA, PPARD, PPARGC1A, PPP3CB, PRKAA2, PRKAG2, PRKAR1A, PRKCA, PRKCB, PRKCD, PRKCE, PRKCZ, PRKG1, PSMB8, PTEN, PYGM, RAF1, RAMP2, RAPGEF3, RBCK1, RCAN1, RELA, REN,
RFC2, RHOA, RNASEH2A, RNASEH2B, RNASEH2C, ROCK2, RPS6KB1, RRAD, S100A1, S1PR1, SAMHD1, SCN5A, SHC1, SIRT1, SIRT4, SIRT6, SLC17A5, SLC22A5, SLC25A4, SLC2A4, SLC8A1, SLC9A1, SMAD3, SOD2, SOX4,
SRC, STAR, STAT3, STK11, TAPT1, TBL2, TBX20, TGFB1, TGFB2, TGFB3, TGFBR1, TGFBR2, THRB, TIMP4, TNF, TNNI3, TNNT2, TOMM70, TP53, TREX1, TRIM63, TRPC1, TRPM4, TTR, UCP2,
VAC14, VCAM1, VCL, VLDLR, YWHAQ, YY1, ZIC3

Set: Cardiomegaly
Increased size of the heart. (Human Phenotype Ontology, HP_0001640)
Link: https://www.disgenet.org/browser/0/1/0/C0018800
